Alpha-1-antitrypsin (SERPINA1)
Therapeutic Target Database, successful target

Gene: SERPINA1
Synonyms: SERPINA1; PRO0684/PRO2209; Alpha1-proteinase; Alpha-1-antiproteinase; Alpha-1 protease inhibitor
Class: Serpin protein
Function: Inhibitor of serine proteases. Its primary target is elastase, but it also has a moderate affinity for plasmin and thrombin.

Drugs by highest clinical status
Approved: Glassia (inhibitor); Zemaira
Phase 2: AGTC-0106 (modulator); Igmesine (modulator)
Investigative: 2-Sulfhydryl-Ethanol (inhibitor)
